# unchar-9 iModulon

Organism: Salmonella enterica Typhimurium LT2
Source: iModulonDB, dataset core
Method: independent component analysis of an RNA expression compendium
Expression variance explained: 0.19%

Member genes:
- kdgT (STM0161): 2-keto-3-deoxygluconate permease [Intracellular trafficking, secretion, and vesicular transport]
- STM0162: putative inner membrane protein [Function unknown]
- STM0163: pyridoxine phosphate biosynthetic protein [Coenzyme transport and metabolism]
- STM0164: putative LysR family transcriptional regulator [Transcription]

Category: Uncharacterized
